Organism: Xenopus tropicalis
Source: Gene Ontology annotations
Aspect: molecular function
Evidence codes: IEA electronic annotation

Genes annotated directly (1):
- abcb6 (ATP binding cassette subfamily B member 6 (LAN blood group)): enables, IEA

GO term: ABC-type heme transporter activity
Catalysis of the reaction: ATP + H2O + heme(in) = ADP + phosphate + heme(out).
Identifier: GO:0015439
Synonyms: ATP-dependent heme transmembrane transporter activity; haem-transporting ATPase activity; heme-transporting ATPase activity
Parent terms: is a heme transmembrane transporter activity; is a ABC-type transporter activity
